SLC6A5
Homo sapiens, Harmonizome dataset Pathway Commons Protein-Protein Interactions

solute carrier family 6 (neurotransmitter transporter), member 5. This gene encodes a sodium- and chloride-dependent glycine neurotransmitter transporter. This integral membrane glycoprotein is responsible for the clearance of extracellular glycine during glycine-mediated neurotransmission. This protein is found in glycinergic axons and maintains a high presynaptic pool of neurotransmitter at glycinergic synapses. Mutations in this gene cause hyperekplexia; a heterogenous neurological disorder characterized by exaggerated startle responses and neonatal apnea. [provided by RefSeq, Oct 2009] (NCBI Entrez Gene Database, 9152)

Link: http://www.ncbi.nlm.nih.gov/gene/9152
Set type: interacting protein
Association: protein-protein associations from low-throughput or high-throughput protein-protein interaction data
Measurement: association by data aggregation

Genes (17):
ACTN2, AKAP9, CAMK2A, CAMK2B, CAMK2D, CAMK2G, DLG4, GRIN1, GRIN2A, GRIN2B, GRIN2C, GRIN2D, LNX1, NEFL, SDCBP, STX1A, UBC
